Compound: Beclomethasone
Species: Homo sapiens
Database: Probes & Drugs

Targets (5):
- ABCB11 (ATP binding cassette subfamily B member 11): biochemical pActivity 4.81
- GAA (alpha glucosidase): biochemical pActivity 5.25
- HIF1A (hypoxia inducible factor 1 subunit alpha): biochemical pActivity 6.0
- NR3C1 (nuclear receptor subfamily 3 group C member 1): agonist; biochemical pActivity 8.43; cellular pActivity 8.25
- RORC (RAR related orphan receptor C): biochemical pActivity 4.45
